HEC6 ENDOMETRIUM TenPx35
Homo sapiens, Enrichr library CCLE Proteomics 2020

Set type: proteins with high abundance in a cell line or tissue by mass spectrometry
Resource: https://portals.broadinstitute.org/ccle

Genes (899):
AFG2B, SURF6, TGS1, DPCD, RAPGEF4, TAF4B, NOA1, MRI1, GAN, TTLL4, ALDH9A1, NSUN2, VLDLR, SKP2, BAG5, NIPSNAP2, CTNNB1, CABLES2, PPIL4, CHMP7, MAP3K7, GET3, HNF1B, ARHGAP19, MYO5B,
SUSD2, LRRC8E, IMPDH2, SNAPC4, FBXL2, QRSL1, NPTXR, ZFYVE28, AP1M1, MAPRE3, CCDC154, KREMEN2, CFD, NFE2L1, KIF18A, ALG3, SIGLEC6, C3orf52, GNPDA2, GDPGP1, MED20, PRSS8, ARAP2, HSP90AB3P, CHTF8,
EFCAB5, FUOM, MRPL47, MRTO4, GFM2, PHLDB3, TUBG1, ASPHD2, SAAL1, OSGEP, KCTD13, DCTPP1, PHOX2B, METTL17, STAC3, FNIP1, COMMD9, XRCC4, BCAS4, IL27RA, SH3RF2, LUC7L, MTREX, CNOT6, TRMT10A,
DUOX1, CCT6A, NIBAN3, MAPRE1, SNX6, TRAPPC13, CLSTN3, FXR2, RPS6KC1, EIF4E3, MMS22L, TNIP3, THSD1, EXOSC2, LCMT1, FAM171A2, KIF3B, MTBP, PDCD6, ATG16L1, ZSWIM9, OXA1L, STRIP2, SNX11, EEF1A2,
FUNDC2, GPN1, RIMS3, AHSA1, AHCYL1, RIMKLB, AASDH, ANKFY1, TRAPPC4, NRG1, COL4A5, MAP3K9, NEU1, RNF130, WDR54, TANGO6, PDP2, KCNH7, CDC73, PRTFDC1, UQCC4, ANXA11, CLDN6, ARL2BP, KLHL27,
LSM10, ARMC7, COPS6, ERO1B, GTF2A1, RABGGTB, POLR2E, NKIRAS1, FSTL3, PMM1, KNG1, PDPR, ZBTB35, JMJD6, RNF20, DMAP1, AP5B1, SCO2, THUMPD3, DDX4, ARL15, TAF5L, EIF4A3, HOOK1, RSBN1,
PRPS2, AGL, HECW1, OIP5, ARL2, HARS1, AAGAB, TYMS, MORC2, SH2D3A, ATXN10, PDZK1IP1, CCT7, RRM2B, PRPS1, WRAP53, PFKFB3, HLTF, IMMP2L, PSMC5, RIC8A, ICE1, BAP1, NIF3L1, EPPK1,
ZFYVE9, ANKRD13D, MOSPD1, RGPD5, GNAI3, PRKCZ, KCTD10, MRPL48, AHCYL2, NRBP1, PCBD1, PAIP1, LRRC20, ZCCHC2, POLH, HSP90AA1, ANKRD39, OSER1, SELENOW, TCEAL9, KPNA1, RAVER2, STK32C, WDR77, NUDT22,
EXOSC7, CRBN, PPP2R1B, NCDN, H1-2, VCL, ZDHHC23, CDC37L1, DHX34, TAF6L, DMWD, FGFR4, CCNH, AXIN2, ZBTB25, KIAA0753, KIF1C, GET4, ASCC1, FAM135A, ASB6, SOX8, RAD51C, KPNA4, TRAP1,
DEMA1, CSTF1, CDON, MRM3, CDAN1, INTS9, RFESD, TEDC1, AK6, SH3GL3, DUS4L, PABPC1L, TONSL, CERS4, RILP, ELAC2, KLHL9, RBM22, DDX19B, NTN1, MYO7B, FOXD2, SHH, SEC24C, CDK7,
CACNA2D2, MALSU1, TNPO1, GARRE1, RSAD2, MIOS, DHPS, TSNAX, SNX25, SLC25A33, KLHDC4, VAC14, RUVBL2, CLK2, MRPL35, MTHFD1L, MTA3, DUSP19, TCP11L2, ZDHHC18, ZC3H12A, STX1A, PACC1, TRIM36, PHAF1,
DCAF10, ITIH1, FCHSD1, MEIOC, FSD1, TYW5, H1-6, FZR1, MIER1, PPP2R1A, FYTTD1, MOB2, LMTK3, TCP1, CENPM, PEX7, PSMB3, RBBP5, HSPA4L, PRRT3, LRFN1, GMPPA, SERF1A, GLI2, TTYH2,
LPP, SCAI, SHISA4, OTX2, NME7, SUPT6H, IPO9, ZNF395, KBTBD4, RBX1, PEF1, PARD6A, KLHL36, PKD1, CASP2, AFG2A, OTULIN, FOXRED2, FAM169A, RPP21, DDX19A, TIMM17A, PCSK1N, RPL22L1, BDH1,
HACE1, OTUD5, EIF3K, MYADM, POLR1B, C1GALT1C1, FBXO2, DPH7, PGM2, GTF2A2, NEGR1, CFAP418, TNNT2, PSMD5, COTL1, SLC25A29, APEX2, PLEKHA8, CAMK1, GOT2, RPA1, MICAL3, SWSAP1, WDR47, MEX3D,
EIF3C, HDHD5, TXNL4B, ANKRD13A, TPRKB, RABL2B, GINS1, TP73, NXN, NDRG4, STN1, SNAPC5, NMRAL1, TXNL4A, OCLN, EVA1B, PSMC2, SMYD2, UNC119, COPS5, ACTR5, CPNE2, API5, MTRF1L, F11R,
JMJD4, PSMA7, ADPRS, OVCA2, PPM1L, COPS7B, LATS1, PSMD11, THAP12, PPP1R14C, RFC5, PSMD14, C3orf38, SESN1, FAIM, SPIRE1, SHPK, FAM171A1, ZUP1, CRADD, TTC8, SPOP, DCTN1, ANKHD1, ACBD7,
SLX4, CNOT11, ANXA7, PRMT5, STAT5B, ARPC1A, CDIP1, RRN3, UBL4A, TSLIG3B, RFX3, PABPC1, IGFBP1, IFFO2, GMPPB, MRPL18, OSBPL11, SPAG5, NEK6, ABCF3, DBNDD1, TAOK1, L2HGDH, H1-4, UPF1,
PPP2R5B, OSMR, MRS2, ABCB11, EID1, ATG4A, WDR82, SMU1, LGALS8, CRYZ, VPS50, TMCC2, MRPS27, DCAF15, RIC8B, ZNF277, SACK1G, MICA, FLVCR1, DEPDC1B, PRPF19, TRIP6, GAL3ST1, NLK, ALG1,
SUPT3H, PTPN11, SEMA7A, PIGH, UNKL, COPS4, DNAL1, RNF115, ARL4C, BAHD1, IFT38, CCDC134, SALL2, F2RL1, DVL3, TELO2, MAP4K1, MAGEB4, TBC1D24, UBXN11, OXCT1, KLHL12, GCLM, HAPLN3, OGFOD1,
MAEL, TTC5, ECE2, CEP43, EIF3B, RPUSD1, NUP155, TDP2, BRCC3, SGIP1, KIF3C, PODXL2, XPO6, DERL2, KPNA6, MYD88, SUPT7L, IFFO1, DPYSL4, ZBTB18, TENM2, KCTD5, FPGS, PDPK1, MIER2,
NUP93, TENM3, HECTD1, FBXO3, MAP2K4, AP1S1, CCDC150, SNPH, EFEMP2, KIF15, USP12, LMO4, MAP6, DDAH1, PRICKLE2, CREB5, CECR2, OPA1, USP14, SEPTIN10, CCT2, DNAJC21, NR2F1, CCDC51, GNPNAT1,
MIER3, AXIN1, BLMH, MOB4, MCAT, ULBP1, TCF25, KPNA2, PSMB2, PITPNB, C5orf22, NLE1, ITPRIPL2, PPP2R5E, GLS2, ABHD3, ARIH2, KDM8, SIGLEC5, CYREN, TRMT61B, BCCIP, SMYD4, BTRC, PANK1,
LRRC58, CSE1L, STYX, USP10, CEP85L, URGCP, FAM114A2, ACVR2A, ALKBH1, GTPBP8, NAA20, TPMT, PPP2R5C, EXOSC9, PSMA8, AASS, TICAM1, UBE2E3, DDX20, CDH15, DUSP3, PSMB4, ZNF407, DDHD1, VASH1,
RNF40, MAGI3, AASDHPPT, CSNK1G1, UNC13C, PSMD2, TAF1C, SOCS2, NDRG2, POU4F1, NUP43, CCNDBP1, BMP4, KAT2B, AP4M1, PPM1D, ZNF433, ARVCF, SNX33, ERAL1, PSMA3, LTBP2, FAM168A, TRIO, MICB,
NUS1, KRT17, NT5DC1, WDR59, KIF11, DCDC2, RANBP6, GCAT, COX7B, GID4, ZBTB44, BAG6, GLB1L2, CDKL5, COLEC10, SH2B1, MRPL44, DNAL4, CPLX1, SRPK1, RAB4A, USP47, C17orf75, PPP4R1, LMAN2L,
VNN1, DUS2, GNB5, PTPN21, MAP3K20, LIMK1, RAB33B, VPS53, XRCC3, SCRN1, YWHAH, IFT172, LAMA2, ZNF367, EFNB3, ALKBH2, ZCCHC14, NR2C2AP, YWHAE, ASRGL1, SPR, FAM219A, ACLY, GPN3, TUBAL3,
FGF1, MKLN1, IQGAP3, PMVK, TULP4, METTL16, SIRAL1, ATPAF2, UBXN2B, PANK3, E4F1, CCL20, DNAJB5, PAFAH2, RSPRY1, PSMC4, DDB1, AP4E1, CXADR, NF2, CYP11A1, CDK5, AAR2, FICD, KLC3,
MMACHC, MDGA1, CORO2B, TNFAIP1, PITPNA, PSMC1, DIABLO, FAM167A, GNAZ, UCK2, WDR26, VPS28, CDK18, MAPK8, DYNLT2B, EIF3H, PSMB6, PLS1, UBE2E2, POLR2H, DNAAF5, PPP2R3B, NR2F2, FAM199X, DHDDS,
RACK1, CLOCK, ARF5, MDN1, DVL2, ZGRF1, ZNF749, MAGEA1, C1GALT1, CCT8, CDKN2B, KLHL7, HTRA2, IMMP1L, CCT5, ECD, PCDHGB1, TCTN2, FHIP1B, ASCC2, USP13, SEZ6L, IL17RA, DDB2, ETNK1,
TSEN34, DCTN3, AIRIM, MDM4, KIF3A, CCZ1, GCSAML, HUS1, ABHD4, CELF1, ARG2, TUBA1C, CASZ1, FPGT, MMP15, BTBD2, CDC40, CYLD, SMIM7, EDC4, GSTM4, TSPY10, TP53BP2, GFOD2, AP1G1,
BRAT1, MEAK7, TTC33, CCT3, PSMB5, NAA25, TTC14, HSDL2, MALT1, GEMIN4, PDCD6IP, FABP6, WDR73, EIF4EBP2, RTRAF, CAMK2G, GATB, PALD1, TRIM37, PAPOLG, MLF1, SIRT1, MRNIP, FASTKD3, EXOSC5,
EEF1AKMT2, IPO11, BUB1, STARD7, ULBP2, RAB27B, WDR45B, EIF4A2, PROCR, CKAP5, FAM111A, ATP1A3, AGTPBP1, ILDR2, SUPT5H, IBA57, PSMA6, GTF3C5, IFT80, NKX2-5, SAT2, TSC22D2, PPWD1, ULBP3, PATJ,
DUSP12, CEP78, PSMA2, FLJ22184, CACUL1, YTHDC2, ZC3HC1, ITIH4, RABGGTA, DGCR6L, XYLT1, KATNA1, GNA12, RAB3C, TRAF6, RFX2, CAMSAP3, VWA5B2, RAD1, ADK, KHNYN, PIP5K1A, ARFGEF3, RANGAP1, BSPRY,
CNN1, PDE6D, PPP1R3A, POLR2G, EAF1, NAA40, MPP2, GOLGA8Q, PRKCI, NABP1, SORL1, PMF1-BGLAP, WDSUB1, WDR48, STARD5, YPEL5, SAR1A, SH3BP5L, SLC12A4, C9orf72, GOLGA8H, MRPL24, ASB8, TRIM26, KLK11,
SEH1L, HSPA4, MAPKBP1, ARNT, SNAPC3, CAMK1D, IRAK1, SMDT1, DTYMK, PGAM5, HIP1R, RYBP, RAP1GDS1, HIP1, MYH7B, TENT4B, PSMB1, KIAA1549, TOR1B, FBXW9, B3GALNT2, NUDT16, ABCD3, BOD1, SLC37A3,
ANXA3, MSTO1, VTA1, SMCR8, KCTD21, JAK2, DHX40, DENND5B, UBE2O, SEPTIN3, WDR41, ZNRD2, FBXL19, DCUN1D1, TCAF1, PFKFB2, PIM2, NUDT2, HOXB13, SSH2, RGP1, TMOD2, LRRC42, TFB2M
